GO term: cellobiose catabolic process
Species: Canis lupus familiaris
Database: Gene Ontology annotations
Description: The chemical reactions and pathways resulting in the breakdown of a cellobiose.
Identifier: GO:2000892
Synonyms: cellobiose catabolism
Parent terms: is a disaccharide catabolic process; is a cellobiose metabolic process
Aspect: biological process
Evidence codes: IBA biological aspect of ancestor; IEA electronic annotation

Genes annotated directly (1):
- LCT (lactase): involved in, IBA; IEA
